GO term: positive regulation of cortisol secretion
Species: Macaca mulatta
Database: Gene Ontology annotations
Description: Any process that activates or increases the frequency, rate or extent of the regulated release of cortisol from a cell.
Identifier: GO:0051464
Synonyms: up regulation of cortisol secretion; up-regulation of cortisol secretion; upregulation of cortisol secretion
Parent terms: is a regulation of cortisol secretion; is a positive regulation of glucocorticoid secretion
Regulates: positively regulates cortisol secretion
Aspect: biological process
Evidence codes: IEA electronic annotation

Genes annotated directly (2):
- CRH (corticotropin releasing hormone): involved in, IEA
- GALR1 (galanin receptor 1): involved in, IEA
